Organism: Rattus norvegicus
Source: Alliance of Genome Resources disease annotations
Evidence codes: IEA electronic annotation

Associated genes (1):
- Nog (noggin): implicated via orthology, IEA based on NOG (Hsa)

Disease: brachydactyly type B2
A brachydactyly characterized by hypoplasia/aplasia of distal phalanges, distal symphalangism, fusion of carpal/tarsal bones, and partial cutaneous syndactyly that has material basis in mutations in the NOG gene on chromosome 17q22.
Identifier: DOID:0110975
Synonyms: BDB2
Parent terms: is a brachydactyly; is a genetic disease
